protein O-linked glycosylation via N-acetylgalactosamine
Xenopus laevis, Gene Ontology annotations

A glycoprotein biosynthetic process starting with the covalent linkage of an N-acetyl-galactosamine via an alpha-glycosidic bond to the oxygen atom of a serine or threonine side chain in a protein, which can be further elongated with the sequential addition of sugar units resulting in the formation of a protein O-linked glycan.

Identifier: GO:0016266
Synonyms: core O-glycan biosynthetic process; O-glycan processing; protein O-linked glycosylation via N-acetyl-galactosamine
Parent terms: is a protein O-linked glycosylation
Aspect: biological process
Evidence codes: IEA electronic annotation

Genes annotated directly: acts upstream of or within, IEA (5):
galnt14.L, galnt14.S, galnt16.L, galnt18.L, galnt18.S
